X-linked deafness 6
Homo sapiens, Alliance of Genome Resources disease annotations

An X-linked nonsyndromic deafness characterized by severe bilateral sensorineural hearing loss with cochlear malformation in males and mild to moderate hearing loss in females with later onset that has material basis in mutation in the COL4A6 gene on chromosome Xq22.3.

Identifier: DOID:0111740
Synonyms: COL4A6-RELATED CONDITION; DEAFNESS, X-LINKED 6; DFNX6; HEARING LOSS, X-LINKED 6
Parent terms: is a X-linked nonsyndromic deafness
Evidence codes: IAGP association of genotype and phenotype

Associated genes (1):
- COL4A6 (collagen type IV alpha 6 chain): implicated, IAGP
